Organism: Xenopus tropicalis
Source: Alliance of Genome Resources disease annotations
Evidence codes: IEA electronic annotation

Associated genes (1):
- pdgfrb (platelet-derived growth factor receptor, beta polypeptide): implicated via orthology, IEA based on PDGFRB (Hsa)

Disease: ocular pterygium-digital keloid dysplasia syndrome
A syndrome characterized by aggressive circumferential ingrowth of conjunctiva beginning in early childhood that is resistant to treatment, ultimately covering the cornea and resulting in loss of vision, and digital keloid formation after minor trauma that has material basis in heterozygous mutation in the PDGFRB gene on chromosome 5q32.
Identifier: DOID:0070821
Synonyms: OPDKD
Parent terms: is a autosomal dominant disease; is a syndrome; is a conjunctival disease; is a Keloid
